FRAT1
Homo sapiens, miEAA, miRTarBase mature

microRNAs (4):
- hsa-miR-34a-3p
- hsa-miR-409-3p
- hsa-miR-744-5p
- hsa-miR-877-3p
